Set: anatomical surface
Species: Danio rerio
Database: FishEnrichr library Anatomy GeneRIF Predicted zscore
Set type: genes predicted for the term from their co-expression with genes already linked to it

Genes (40):
amotl2a, angptl2b, boc, cav1, cdx4, cemip2, crabp2a, crabp2b, dld, dlx5a, dusp6, ebf2, erbb2, fgf3, fn1a, frem1b, fzd2, gli2a, gli2b, gpc4, lamb1a, mdka, meox1, msgn1, net1,
notch3, nrarpa, pdgfra, prdm1a, ptgs2a, sec31a, selenon, smo, sulf1, tfap2c, tp63, twist2, wls, wnt5b, yap1
